Kinase: BTK (Bruton tyrosine kinase)
Species: Homo sapiens
Database: KEA3, STRING.bind library
Content: physical partners from STRING

Interacting proteins (87):
A1BG-AS1, ARID3A, B4GALT1, BCL6, BCR, BIRC6, BLK, BLNK, CASK, CBL, CBLB, CBLC, CD4, CD72, CD79A, CD79B, CD8A, CLEC7A, CMTM3, CRK, CRKL, DAPP1, DLG5, FADD, FAS,
FASLG, FGR, FN1, FYN, GRAP, GRAP2, GRAPL, GRB2, GRID2IP, HCK, HSP90AA1, HSP90AB1, IGDCC3, IGHV3-11, IGHV4-38-2, IGLL5, IL5RA, INPPL1, ITK, KHDRBS1, LAT, LCK, LCP2, LNX1, LRIT1,
LRIT3, LYN, MAGI3, MAP2K1, MAP2K2, MAP2K5, MST1R, MYD88, NCK1, NLRP3, PATJ, PDZD2, PLCG1, PLCG2, PTPN6, PTPRQ, SGK3, SH3BP5, SH3KBP1, SHC1, SHC2, SHC3, SHC4, SOS1, SRC,
SYK, TEC, TLR2, TLR8, TRAP1, VAV1, VAV2, VAV3, WAS, WASL, YES1, ZAP70
